Organism: Rattus norvegicus
Source: Reactome, Enrichment Map gene sets
Note: members projected from human orthologs

Genes (26):
Ccnk, Ccnc, E2f4, Sp1, Mapk1, Tfdp1, Smad4, E2f5, Wwtr1, Cdk9, Men1, Rnf111, Smad7, Tfdp2, Cdk8, Ubc, Smad2, Ccnt1, Ccnt2, Ubb, Rps27a, Smad3, Rbl1, Mapk3, Ubbl1,
Furin

Pathway: SMAD2 SMAD3:SMAD4 heterotrimer regulates transcription
Identifier: R-RNO-2173796.1
